Set: Vascular insufficiency of intestine
Species: Homo sapiens
Database: Enrichr library PheWeb 2019
Set type: genes mapped to variants associated with a trait
Resource: http://pheweb.sph.umich.edu/

Genes (19):
ZNF143, CCDC71L, LINC02914, COL22A1, PNPLA8, CDCA2, IMPDH1, BTBD9, PHF12, LINC02912, NPVF, DNAH5, DNMT1, TRMT10A, HS6ST3, PRR20A, RSU1, LRP2, ZG16B
